Organism: Mus musculus
Source: CellMarker 2.0
Tissue: Lung
Condition: Lung Cancer

Marker genes (1):
- surfactant protein C: experiment (PMID 12727849)

Cell type: Lung epithelial cell, Lung, Lung Cancer
Cell Ontology: CL:0000082
Papers: Loss of p53 in craf-induced transgenic lung adenoma leads to tumor acceleration and phenotypic switch. Cancer research 2003 (PMID 12727849)
